# DMS79 LUNG

Organism: Homo sapiens
Source: Enrichr library Cancer Cell Line Encyclopedia
Set type: genes highly expressed in a cancer cell line relative to other lines
Resource: https://portals.broadinstitute.org/ccle/home

Genes (367):
ABLIM2, ACTL6B, ADAMTS18, ADAMTSL2, ADCY1, ADCYAP1, ADD2, ADGRB3, ADGRG2, AK9, AKAP5, ALKAL2, AMER3, ARHGAP19-SLIT1, ARHGAP20, ARHGEF7, ASCL1, ASXL3, ATCAY, ATP2B3, ATP4B, ATP5IF1, ATP8A2, B3GAT1, BEND5,
BEST4, BRMS1L, BTBD17, C14orf132, C16orf89, C17orf100, C4orf54, CABP7, CACNA1B, CACNA2D1, CALML3, CAMK2B, CAMSAP1, CAMTA1, CASR, CBLN1, CCDC177, CCL1, CCNA1, CCNE2, CDH22, CDK5R1, CDKN2D, CELF4, CFAP410,
CFAP91, CHD5, CHGA, CHODL, CHRDL2, CHRM4, CLIC6, CNFN, CNTN4, CNTNAP5, COLCA1, CPNE4, CRISP2, CRISP3, CRLF1, CRTAC1, CRYBA2, CSMD2, CXCL17, CYP4X1, DCX, DDX25, DIO1, DLGAP1, DLGAP2,
DLL1, DLL3, DNAH2, DNAJB13, DNAL1, DOK6, DPYSL4, DPYSL5, DRAXIN, DUSP26, EFS, ELAVL3, EML5, ENHO, ESPN, EXOC5, FABP7, FAM111B, FAM13A, FAM161B, FAM181A, FAM218A, FAT3, FBLN7, FBN3,
FCGBP, FEV, FGF14, FGF9, FLRT1, FNDC5, FOXE3, FRAS1, FXYD6, GABRB2, GABRG3, GAD2, GALNT16, GALP, GALR2, GCK, GDAP1L1, GLB1L3, GLRA2, GLT1D1, GNG3, GPR137C, GPR6, GRIA2, GRID2,
GRIK3, GRIN2A, GRM2, GRM8, GRP, GTF2A1, HES5, HHATL, HOXD1, HPCAL4, HS3ST6, ICA1L, IGSF21, INSM1, ISL1, KANSL1L, KBTBD12, KCNC1, KCNE1, KCNE2, KCNH7, KCNH8, KCNK10, KCNK17, KCNK3,
KCNK9, KCNQ2, KIF26A, KLK12, L3MBTL4, LCT, LEMD1, LHX6, LINC00242, LINC00574, LINC01512, LMO1, LOC100129794, LOC100272217, LOC100505533, LOC100505649, LOC100505794, LOC100505920, LOC100506259, LOC100506343, LOC100506798, LOC100507218, LOC100507278, LOC100507351, LOC100652791,
LOC151121, LOC283194, LOC283481, LOC283731, LOC284837, LOC285084, LOC285095, LOC285878, LOC338651, LOC401022, LOC401442, LOC441869, LOC643837, LRFN5, LRRC4, LRRC71, LRRTM4, LY6H, MAGEE2, MAGIX, MAP6, MAPT, MAST1, MBIP, MCF2L,
MICAL2, MIR7-3HG, MMP16, MTCL3, MTMR7, MTMR9LP, MYBPC1, MYLK3, MYO7A, MYOZ1, MYT1, MYT1L, NALCN, NBPF3, NCAN, NEGR1, NEXMIF, NGB, NKAIN2, NKAIN3, NKX2-1, NKX2-1-AS1, NLRP5, NMBR, NOVA1,
NPM2, NRSN1, NRXN1, OLFM1, OTOS, PAK3, PAX9, PCDH20, PCDH8, PCDHB8, PCDHB9, PCDHGA1, PCP4, PCSK1, PDZRN4, PGAM2, PHF14, PHIP, PIPOX, PLCZ1, PLPPR4, PLXNA4, POMC, POU6F2, PRAC2,
PRDM16, PRIMA1, PRPH, PRSS1, PTH2, RAB2B, RAB39A, RAB6A, RALGAPA1, RALGPS1, RALYL, RAMP3, RAPGEF4, RASAL1, RASL11B, RBFOX1, REM2, RERGL, RIMS3, RIPPLY3, RMST, RNF183, RTN1, RUNX1T1, SAXO1,
SAXO5, SBK1, SCG3, SCN3B, SCN4B, SCYL2, SERTM1, SEZ6, SFTA3, SLC10A4, SLC17A6, SLC22A17, SLC25A21, SLC26A7, SLC32A1, SLC35F1, SLC36A4, SLC7A14, SNAPC3, SNTG2, SOCS4, SORCS3, SOS2, SOX14, SPMIP5,
SPMIP6, SPTB, SRP54, SRSF12, SST, ST6GAL2, ST8SIA2, ST8SIA3, STMN2, STXBP5L, SVBP, SYNE2, SYNGR4, SYT13, TAGLN3, TBL1Y, TBX3, TBX5, TBXT, TCEAL2, TCERG1L, TFCP2L1, THSD7B, TMEM132C, TMEM132D,
TMEM132E, TMEM151B, TMEM196, TMEM198, TMEM255B, TMEM270, TMEM35A, TP73, TRIM9, TRPA1, TRPC5, TSPAN11, TTC39B, TUBA1C, TUBGCP3, TULP4, TXNDC16, UNC79, UNC80, USP49, WNT2, XKR4, XPR1, ZBTB7C, ZBTB8B,
ZDHHC15, ZDHHC22, ZNF10, ZNF214, ZNF254, ZNF436, ZNF441, ZNF536, ZNF594, ZNF620, ZNF675, ZNF709, ZNF738, ZNF780B, ZNF793, ZNF92, ZSCAN12
